Prdm16
Mus musculus, miEAA, miRTarBase mature

microRNAs (5):
- mmu-miR-129-5p
- mmu-miR-133a-3p
- mmu-miR-150-5p
- mmu-miR-27a-5p
- mmu-miR-669f-3p
